GO term: siderophore transport
Species: Escherichia coli K-12
Database: Gene Ontology annotations
Description: The directed movement of siderophores, low molecular weight Fe(III)-chelating substances, into, out of or within a cell, or between cells, by means of some agent such as a transporter or pore.
Identifier: GO:0015891
Synonyms: iron-siderophore transport; siderophore-iron transport
Parent terms: is a iron coordination entity transport
Child terms with annotated genes: enterobactin transport (4); siderophore transmembrane transport (5)
Aspect: biological process
Evidence codes: IBA biological aspect of ancestor; IDA direct assay; IEA electronic annotation; IGI genetic interaction; IMP mutant phenotype

Genes annotated directly (3):
- fiu (Fe catecholate outer membrane transporter Fiu): acts upstream of or within, IMP PMID:2407721 | involved in, IEA
- nfeF (NADPH-dependent Fe(3(+))-chelate reductase): involved in, IBA
- tonB (Ton complex subunit TonB): acts upstream of or within, IDA PMID:126991; IGI with EcoCyc:EG10302 PMID:2549378 | involved in, IEA

Genes annotated directly: involved in, IEA (6):
pqqU, fhuA, fhuE, entS, fepA, fecA

Further genes annotated to more specific terms (3):
- cirA (Fe-catecholate outer membrane transporter CirA)
- tolC (outer membrane channel TolC)
- acrB (multidrug efflux pump RND permease AcrB)
